Organism: Homo sapiens
Source: Harmonizome dataset GO Biological Process Annotations 2023
Set type: biological process
Association: gene-biological process associations from curated gene annotations
Measurement: association by literature curation

Genes (44):
AHI1, ANGPT1, ANXA2, APOA5, ARRB1, ARRB2, ATAD1, B2M, BICD1, C3, CBL, CCL14, CCL19, CCL21, CD63, CLU, DAB2, DGKD, EGF, F3, FMR1, GH1, GREM1, HFE, HIP1,
HNRNPK, IL4, INSR, LDLRAP1, MAGI2, NTF3, PCSK9, PICK1, PPT1, RAB21, SELE, SERPINE1, SFRP4, SGIP1, TBC1D5, VEGFA, VTN, WASL, WNT3A

Gene set: positive regulation of receptor-mediated endocytosis
Any process that activates or increases the frequency, rate or extent of receptor mediated endocytosis, the uptake of external materials by cells, utilizing receptors to ensure specificity of transport. (Gene Ontology, GO_0048260)
Link: http://amigo.geneontology.org/amigo/term/GO_0048260
